Set: Demyelinating Neuropathy
Species: Homo sapiens
Database: Enrichr library GeDiPNet 2023
Set type: genes associated with a disease
Resource: http://gedipnet.bicnirrh.res.in/

Genes (41):
- POLG (DNA polymerase gamma, catalytic subunit)
- ERCC2 (ERCC excision repair 2, TFIIH core complex helicase subunit)
- TREX1 (three prime repair exonuclease 1)
- HARS1 (histidyl-tRNA synthetase 1)
- DNAJC3 (DnaJ heat shock protein family (Hsp40) member C3)
- BAG3 (BAG cochaperone 3)
- RNASEH2C (ribonuclease H2 subunit C)
- TYMP (thymidine phosphorylase)
- SACS (sacsin molecular chaperone)
- MT-TK (mitochondrially encoded tRNA lysine)
- PRX (periaxin)
- RNASEH2A (ribonuclease H2 subunit A)
- RFC1 (replication factor C subunit 1)
- RRM2B (ribonucleotide reductase regulatory TP53 inducible subunit M2B)
- MT-TV (mitochondrially encoded tRNA valine)
- ERCC4 (ERCC excision repair 4, endonuclease catalytic subunit)
- RNF168 (ring finger protein 168)
- IFIH1 (interferon induced with helicase C domain 1)
- ABHD12 (abhydrolase domain containing 12, lysophospholipase)
- MT-TL1 (mitochondrially encoded tRNA leucine 1 (UUA/G))
- MT-ND3 (mitochondrially encoded NADH dehydrogenase 3)
- MECP2 (methyl-CpG binding protein 2)
- POLR2F (RNA polymerase II, I and III subunit F)
- ERCC5 (ERCC excision repair 5, endonuclease)
- ERCC3 (ERCC excision repair 3, TFIIH core complex helicase subunit)
- SAMHD1 (SAM and HD domain containing deoxynucleoside triphosphate triphosphohydrolase 1)
- MT-ND6 (mitochondrially encoded NADH dehydrogenase 6)
- MT-ND4 (mitochondrially encoded NADH dehydrogenase 4)
- SPTBN4 (spectrin beta, non-erythrocytic 4)
- MT-ND1 (mitochondrially encoded NADH dehydrogenase 1)
- ADAR (adenosine deaminase RNA specific)
- ZFYVE26 (zinc finger FYVE-type containing 26)
- RNASEH2B (ribonuclease H2 subunit B)
- FGD4 (FYVE, RhoGEF and PH domain containing 4)
- MT-ND5 (mitochondrially encoded NADH dehydrogenase 5)
- MT-TW (mitochondrially encoded tRNA tryptophan)
- ACO2 (aconitase 2)
- MT-ND2 (mitochondrially encoded NADH dehydrogenase 2)
- SOX10 (SRY-box transcription factor 10)
- AFG3L2 (AFG3 like matrix AAA peptidase subunit 2)
- MT-ATP6 (mitochondrially encoded ATP synthase 6)
